Drug targets in DrugBank (Homo sapiens), drug, status and target genes

Lomustine (approved): STMN4
(9BETA,13ALPHA,14BETA,17ALPHA)-2-METHOXYESTRA-1,3,5(10)-TRIENE-3,17-DIYL DISULFAMATE (experimental): STS, CA2
2-Amino-3-Oxo-4-Sulfo-Butyric Acid (experimental): STS
Estradiol sulfamate (status not stated): STS
Irosustat (status not stated): STS, CA2
Tranilast (status not stated): STS, HPGDS, HRH1
Succinic acid (approved, nutraceutical): SUCNR1, ALDH5A1
Disufenton (status not stated): SULF2
3'-phospho-5'-adenylyl sulfate (experimental): SULT1E1
3,3',5,5'-tetrachlorobiphenyl-4,4'-diol (experimental): SULT1E1
Adenosine 3',5'-diphosphate (experimental): SULT1E1, RNASE1, RNASE2, SULT2B1, SULT1A1, NDST1, SULT1B1, HS3ST3A1, HS3ST1, SULT2A1
Cyclizine (approved): SULT1E1, HRH1
Mercuric iodide (experimental): SULT2A1
Pregnenolone (approved, experimental): SULT2B1, NR1I2, ESRRA
{[2-Amino-4-oxo-6,7-di(sulfanyl-κS)-3,5,5a,8,9a,10-hexahydro-4H-pyrano[3,2-g]pteridin-8-yl]methyl dihydrogenato(2-) phosphate}(dioxo)sulfanylmolybdenum (experimental): SUOX
Padsevonil (status not stated): SV2A
2-{2-[(3,5-dimethylphenyl)amino]pyrimidin-4-yl}-N-[(1S)-2-hydroxy-1-methylethyl]-4-methyl-1,3-thiazole-5-carboxamide (experimental): SYK
2-{[(1R,2S)-2-aminocyclohexyl]amino}-4-[(3-methylphenyl)amino]pyrimidine-5-carboxamide (experimental): SYK
Cevidoplenib (status not stated): SYK
Entospletinib (status not stated): SYK
Gusacitinib (status not stated): SYK
Lanraplenib (status not stated): SYK
N-(2-hydroxy-1,1-dimethylethyl)-1-methyl-3-(1H-pyrrolo[2,3-b]pyridin-2-yl)-1H-indole-5-carboxamide (experimental): SYK
R112 (status not stated): SYK
R343 (status not stated): SYK
Botulinum toxin type B (approved): SYT2, VAMP1, VAMP2
Hydroxyamphetamine (approved): TAAR1
Lisdexamfetamine (approved): TAAR1
Propylhexedrine (approved): TAAR1, ADRA2C, SLC18A2
Tyramine (nutraceutical): TAAR1
AV608 (status not stated): TACR1
Aprepitant (approved): TACR1
CP-122721 (status not stated): TACR1
CP-96345 (experimental): TACR1
Casopitant (status not stated): TACR1, CYP3A4
Elinzanetant (status not stated): TACR1, TACR3
Figopitant (status not stated): TACR1
Fosaprepitant (approved): TACR1
Fosnetupitant (approved): TACR1
GW 597599 (status not stated): TACR1
